GO0051271 negative regulation of cellular component movement
Homo sapiens, miEAA, miRWalk GO mature

microRNAs (38):
hsa-let-7b-5p, hsa-let-7c-5p, hsa-miR-1-3p, hsa-miR-101-3p, hsa-miR-1260b, hsa-miR-148a-3p, hsa-miR-16-5p, hsa-miR-181a-5p, hsa-miR-182-5p, hsa-miR-185-5p, hsa-miR-190a-5p, hsa-miR-192-5p, hsa-miR-193b-3p, hsa-miR-196a-5p, hsa-miR-21-5p, hsa-miR-218-5p, hsa-miR-221-3p, hsa-miR-222-3p, hsa-miR-23a-3p, hsa-miR-23b-3p, hsa-miR-24-3p, hsa-miR-26a-5p, hsa-miR-296-3p, hsa-miR-296-5p, hsa-miR-320a-3p,
hsa-miR-324-3p, hsa-miR-324-5p, hsa-miR-339-5p, hsa-miR-378a-5p, hsa-miR-615-3p, hsa-miR-652-3p, hsa-miR-744-5p, hsa-miR-769-5p, hsa-miR-92b-3p, hsa-miR-93-3p, hsa-miR-935, hsa-miR-96-5p, hsa-miR-98-5p
